# myosin II filament

Organism: Rattus norvegicus
Source: Gene Ontology annotations
Aspect: cellular component
Evidence codes: IEA electronic annotation; ISO sequence orthology

A bipolar filament composed of myosin II molecules.

Genes annotated directly (3):
- Myh9 (myosin, heavy chain 9): located in, ISO
- Myh10 (myosin heavy chain 10): located in, ISO
- Myh14 (myosin heavy chain 14): located in, IEA; ISO

Identifier: GO:0097513
Parent terms: is a myosin filament
